SH2 domain binding
Mus musculus, miEAA, miRPathDB GO Molecular function mature

microRNAs (3):
mmu-miR-127-3p, mmu-miR-3964, mmu-miR-582-3p
